# arrested developmental process

Organism: Xenopus tropicalis
Source: Xenbase phenotype annotations

Arrested developmental process.

Genes whose perturbation gives this phenotype (1):
- slc39a12 (solute carrier family 39 (zinc transporter), member 12): morpholino injection PMID:23716681

Identifier: XPO:0103772
Synonyms: developmental process arrest; failed developmental process; failure to complete developmental process; incomplete developmental process
